DGIdb Drug Targets 2026
Organism: Homo sapiens
Source: Harmonizome
Sets of proteins targeted by drugs by data aggregation

ADRA2B, ADRA2A, ADRA2C (LOFEXIDINE HYDROCHLORIDE)
RXRA, NFE2L2, AR (AZINPHOS-ETHYL)
BMPR1A, ACVR1 (K02288)
ADORA2B, ADORA1 (AS100)
ATM, PTEN, TP53 (KU-60019)
BACE2, BACE1 (RO5508887)
AR (FENARIMOL; A racemate comprising equimolar amounts of (R)- and (S)-fenarimol. A sterol demethylation inhibitor, it is used as a fungicide for the treatment of blackspot, mildew and rust in tomatoes, peppers and melons, but is not approved for use within the European Union. (Chemical Entities of Biological Interest Ontology, CHEBI_4998))
HIF1A (ENMD-1198)
ADRB2 (ZENIDOLOL)
ADM (ENIBARCIMAB)
ADORA1, ADORA3, ADORA2A (MRS5151)
BCL2A1, BCL2L10, BCL2L2, BCL2L1, BCL2 (OBATOCLAX MESYLATE)
ADORA2B, ADORA1, ADORA3, ADORA2A, DRD1, CYP3A4 (MRS1523)
AOC3 (TIMOLUMAB)
HTR2C, CHRM1, ATXN2, IDH1 (METHIXENE HYDROCHLORIDE)
PTPN1, VDR, NFE2L2, AR (ANETHOLTRITHION)
P2RY14 (2-THIO-UDP)
SIRT2 (AGK2)
ALK, EGFR (AP-26113)
ATP4B, ATP4A, KDM4A, EHMT2 (OMEPRAZOLE MAGNESIUM)
ABCB1 (PERVILLEINE F)
ADORA3, ADORA2A (MRS1041)
ATAD5 (SHINJULACTONE B)
ACY3, GRK4, ADRB1, GRK5, ADRA2C, KCNH2 (BISOPROLOL; A secondary amine that has formula C18H31NO4. (Chemical Entities of Biological Interest Ontology, CHEBI_3127))
SGSM3, NR0B1, GFAP, PAX8, GMNN, AR (DEMECOLCINE)
CA1, CYP3A4 (RESORCINOL; A benzenediol that is benzene dihydroxylated at positions 1 and 3. (Chemical Entities of Biological Interest Ontology, CHEBI_27810))
HPGD, KCNH2, ALDH1A1, MAPT, NFE2L2, EHMT2 (PYRROLIDINE DITHIOCARBAMIC ACID, AMMONIUM SALT)
TRPV3 (ISOCHLOROGENIC ACID A)
EDNRA (AVOSENTAN)
ADRA2A, ADRA2C (APRACLONIDINE; An imidazoline compound having a 4-amino-2,6-dichloroanilino group at the 2-position. (Chemical Entities of Biological Interest Ontology, CHEBI_2788))
